primary localized cutaneous amyloidosis 3
Homo sapiens, Alliance of Genome Resources disease annotations

A primary cutaneous amyloidosis that is characterized by deposits of keratinocyte-derived amyloid in the skin and that has material basis in homozygous or compound heterozygous mutation in the GPNMB gene on chromosome 7p15. Onset occurs before puberty and involves macular or reticulate hyperpigmentation admixed with symmetrically distributed guttate hypopigmented and hyperpigmented lesions.

Identifier: DOID:0080932
Synonyms: ACD; amyloidosis cutis dyschromica; GPNMB-related condition; PLCA3
Parent terms: is a primary cutaneous amyloidosis
Evidence codes: IAGP association of genotype and phenotype

Associated genes (1):
- GPNMB (glycoprotein nmb): implicated, IAGP
